# m-AAA complex

Organism: Rattus norvegicus
Source: Gene Ontology annotations
Aspect: cellular component
Evidence codes: IBA biological aspect of ancestor; IEA electronic annotation; ISO sequence orthology

Protease complex of the mitochondrial inner membrane that is involved in mitochondrial protein turnover and in processing of proteins imported into mitochondria.

Genes annotated directly (3):
- Afg3l1 (AFG3 (ATPase family gene 3)-like 1): part of, IBA; IEA
- Afg3l2 (AFG3 like matrix AAA peptidase subunit 2): part of, IBA; IEA; ISO
- Spg7 (SPG7 matrix AAA peptidase subunit, paraplegin): part of, IBA; IEA; ISO

Identifier: GO:0005745
Parent terms: is a inner mitochondrial membrane protein complex; is a peptidase complex
